Entamoeba histolytica: curated Gene Ontology annotations
Source: UniProt-GOA
Evidence codes: IDA direct assay; IMP mutant phenotype; IPI physical interaction; ISS sequence or structural similarity

endosome transport via multivesicular body sorting pathway (biological process, GO:0032509)
- adh112 (Adhesin): involved in, IDA PMID:22500103

cytoplasm (cellular component, GO:0005737)
- EF-2 (Elongation factor 2): located in, ISS

GTPase activity (molecular function, GO:0003924)
- EF-2: enables, ISS

identical protein binding (molecular function, GO:0042802)
- EhPGDH (D-phosphoglycerate dehydrogenase): enables, IPI with UniProtKB:Q76KF5 PMID:25294608

ornithine decarboxylase activity (molecular function, GO:0004586)
- ODC (ornithine decarboxylase): enables, IMP PMID:22389745
